GO term: nuclear RNA-directed RNA polymerase complex
Species: Gallus gallus
Database: Gene Ontology annotations
Description: A complex required for RNAi mediated heterochromatin assembly. In S. pombe this contains RNA-directed RNA polymerase, a putative helicase and a protein containing a pap25 associated domain.
Identifier: GO:0031380
Synonyms: RDRC
Parent terms: is a RNA-directed RNA polymerase complex; is a nuclear protein-containing complex
Aspect: cellular component
Evidence codes: IBA biological aspect of ancestor

Genes annotated directly (1):
- ZNFX1 (zinc finger NFX1-type containing 1): part of, IBA
